# UM-UC9

Organism: Homo sapiens
Source: Enrichr library DepMap CRISPR GeneDependency CellLines 2023
Set type: genes whose CRISPR knockout reduces the fitness of a cancer cell line
Resource: https://depmap.org/

Genes (351):
ABHD15, ABHD17A, ACADVL, ADGRE3, ADRM1, ADSS2, AGAP2, AGRN, AHR, AIP, AKR7A3, ALDH4A1, ALDOC, ANP32E, AP1G2, APH1A, APRT, ARF6, ARL8B, ARMC10, ARPP19, ASB6, ASCC3, ATP5MC1, ATP6V0A1,
AVEN, AVPR1A, B4GALT5, BAP1, BARD1, BCL6, BLTP2, BORCS5, BRCA2, C1QBP, C1QTNF4, C2CD4D, C3orf38, CAND2, CASC3, CBLL1, CCDC124, CCDC74A, CCL1, CCL4, CCNC, CCS, CD2BP2, CDC25A, CDC42SE1,
CDK2AP2, CDK5RAP3, CERS2, CFAP276, CKS2, CLK2, CLPB, CLPP, CNIH4, COA5, COASY, COG2, COG4, COG6, COG7, COMTD1, CPAMD8, CRYBA1, CYB5R4, CYP26A1, DDN, DNAJA1, DPM2, DPM3, DRAP1,
DRG1, DUOX2, EFR3A, EGR4, EHMT2, ENO1, EPM2AIP1, EPN3, EPOP, EPS15, EXOC8, FAAP20, FADD, FAF2, FAHD2A, FAM50A, FANCM, FASN, FBLIM1, FCHO2, FGD5, FKBP1A, FOXK1, FOXM1, FOXO3B,
FRG2C, GALE, GART, GGTLC1, GMNN, GOLGA6B, GOLGA8M, GOT2, GPR151, GPR37L1, GRK2, H1-2, H2AC7, H3-3B, HAPLN2, HAPSTR1, HDAC11, HDHD5, HECTD1, HEXIM1, HJV, HM13, HNF1B, HNRNPR, HOXD13,
HSBP1, IFT122, IL36R, INHBE, INS, INTS10, ISYNA1, ITGB5, JMJD6, KCNJ9, KCTD10, KIAA1143, KIAA2013, KIF18B, KIF2C, KLF16, KLF5, KMT2D, KNTC1, KRTAP5-3, KRTCAP2, LAGE3, LENG1, LIN54, LLPH,
LMNA, LPO, LRRC10B, LRRC37A3, LSM12, MAGEH1, MAPRE1, MBLAC2, MED19, MED24, METTL17, MEX3A, MIB1, MINDY2, MKI67, MKRN2, MKRN2OS, MMP23B, MPV17L2, MRM1, MRPL12, MRPL16, MRPL24, MRPL28, MRPS31,
MT1X, MT2A, MYBL2, MYLK2, MYO15A, MYO18A, MYO9B, MZT2A, NAA30, NAMPT, NCOA6, NDUFV1, NFE2L3, NFKBIB, NFKBIE, NISCH, NPEPPS, NR2C2, NSMCE4A, NXT1, OR4C46, OR4K1, OR4N2, OVGP1, PABIR1,
PAQR6, PCDHA4, PCNX3, PDCD5, PDCL, PEX11B, PEX26, PEX6, PGBDF, PHF12, PIGS, PIK3CA, PLA2G4D, PNISR, PNRC2, POGZ, POTEH, PPARG, PPM1G, PRCC, PRRC2A, PRUNE1, PSMD9, PSRC1, PTBP1,
PTK2, PTTG1, PYURF, RAB10, RAB35, RAB6A, RABIF, RAD54L2, RAF1, RANBP3, RASGRP2, RBM15, RBM47, RBSN, RCE1, RDM1, REEP1, RELA, REM1, RFX5, RGP1, RNF123, RNF168, RNF181, RNF31,
RRAD, RSAD1, RXRA, SACK1C, SAP130, SCNM1, SCYL1, SDF2L1, SDHAF2, SDHB, SEPTIN2, SERINC4, SETX, SINHCAF, SLC10A7, SLC25A28, SLC25A38, SLC3A2, SLC4A5, SLF2, SMAD7, SNAP29, SNRPA, SOWAHC, SOX4,
SP2, SPAG5, SPATA31A7, SPR, SRRD, SRRM2, SRSF9, ST3GAL1, STAG1, STAG2, STAMBP, STK35, STX4, STXBP3, SULT1A1, SUZ12, SVBP, TACC3, TADA2A, TAF1D, TBC1D10C, TDG, TEAD3, TECPR1, TFAP2C,
THEM5, TIMM8A, TIMP4, TIPRL, TLCD1, TLN1, TMEM40, TMEM82, TMSB10, TNPO1, TRAF2, TRAPPC13, TRIM61, TRIP13, TTLL11, UAP1, UBA5, UBAP2L, UBE2H, UBE2O, UFM1, UGCG, UNC50, UQCC3, UQCR11,
UQCRQ, USF2, USP19, UXS1, VPS52, WARS2, WDR48, WDR54, WDR73, WDR83OS, WDTC1, WHAMM, WNT7A, YPEL1, ZAP70, ZC3H13, ZFR, ZFX, ZNF491, ZNF593, ZNF638, ZNF658, ZNF688, ZNF730, ZNG1A,
ZNRD2
